PMC10670187__F1
Homo sapiens, Harmonizome dataset PFOCR Pathway Figure Associations 2024

LncRNA MIR4435-2HG is involved in signaling pathways for cancer progression (Pathway Figure Optical Character Recognition, )

Study: PMC10670187
Link: https://pfocr.wikipathways.org/figures/PMC10670187__F1.html
Set type: pathway
Association: protein-pathway associations extracted from figures in published literature
Measurement: association by literature curation

Genes (10):
CDCA5 CDH1 CDH2 CTNNB1 DSP IQGAP3 MMP9 MTOR SMAD2 SNAI1
